Organism: Xenopus tropicalis
Source: Gene Ontology annotations
Aspect: molecular function
Evidence codes: IBA biological aspect of ancestor; IEA electronic annotation

Genes annotated directly (2):
- dusp10: enables, IEA
- dusp4: enables, IEA

Genes annotated directly: enables, IBA (7):
dusp26, LOC100492691, dusp13b, dusp13b.3, dusp3, styxl2, dusp29

Further genes annotated to more specific terms (11):
dusp1 dusp18 dusp5 dusp16 dusp8 dusp28 dusp7 dusp9 dusp14 dusp6 dusp10.2

GO term: MAP kinase phosphatase activity
Catalysis of the reaction: a phosphorylated MAP kinase + H2O = a MAP kinase + phosphate.
Identifier: GO:0033549
Synonyms: MAPK phosphatase activity
Parent terms: is a phosphoprotein phosphatase activity
Child terms with annotated genes: MAP kinase tyrosine/serine/threonine phosphatase activity (13); MAP kinase tyrosine phosphatase activity (7)
